Organism: Homo sapiens
Source: Rat Genome Database disease ontology annotations
Evidence codes: EXP inferred from experiment; IAGP association of genotype and phenotype

Genes annotated directly (2):
- DRD1 (dopamine receptor D1): IAGP from ClinVar PMID:25741868
- SLC6A3 (solute carrier family 6 member 3): EXP from CTD PMID:27555326; IAGP from ClinVar; IAGP from ClinVar PMID:10762168; 10 more

Further genes annotated to more specific terms (3):
- SLC18A2 (solute carrier family 18 member A2)
- GATA1 (GATA binding protein 1)
- WARS2 (tryptophanyl tRNA synthetase 2, mitochondrial)

Disease: dopamine transporter deficiency syndrome
A movement disease characterized by parkinsonism-dystonia including tremor, progressive bradykinesia, and dystonic posturing that has material basis in mutation in the SLC6A3 gene on chromosome 5p15.33.
Identifier: DOID:0070487
Synonyms: DTDS; Parkinsonism-Dystonia, Infantile; PKDYS
Parent terms: is a autosomal genetic disease; is a Parkinson's disease; is a dystonia
Child terms with annotated genes: classic dopamine transporter deficiency syndrome (1); infantile parkinsonism-dystonia 2 (2); Parkinsonism-Dystonia, Childhood-Onset, 3 (1)
